# AGC-kinase, C-terminal

Organism: Caenorhabditis elegans
Source: WormEnrichr library InterPro Domains 2019
Set type: genes whose proteins contain a domain or belong to a family

Genes (17):
- akt-1 (Serine/threonine-protein kinase akt-1)
- akt-2 (Serine/threonine-protein kinase akt-2)
- egl-4 (cGMP-dependent protein kinase;cGMP-dependent protein kinase egl-4)
- grk-1 (G protein-coupled receptor kinase 1)
- grk-2 (G protein-coupled receptor kinase 2)
- let-502 (Rho-associated protein kinase let-502)
- mrck-1 (Serine/threonine-protein kinase mrck-1;non-specific serine/threonine protein kinase)
- pkc-1 (Protein kinase C;Protein kinase C-like 1B)
- pkc-2 (Protein kinase C;Protein kinase C-like 2)
- pkc-3 (Protein kinase C-like 3)
- rskn-1 (Putative ribosomal protein S6 kinase alpha-1;Ribosomal protein S6 kinase)
- rskn-2 (Putative ribosomal protein S6 kinase alpha-2;Ribosomal protein S6 kinase)
- rsks-1 (Ribosomal protein S6 kinase beta)
- sax-1 (Serine/threonine-protein kinase sax-1)
- sgk-1 (Serine/threonine-protein kinase sgk-1)
- tpa-1 (Protein kinase C-like 1)
- wts-1 (Serine/threonine-protein kinase WARTS homolog)
